Set: P11.p(WBbt:0006899)
Species: Caenorhabditis elegans
Database: WormEnrichr library Anatomic Associations WormBase 2018
Set type: genes associated with an anatomical structure

Genes (17):
bar-1, ceh-20, cki-1, ddb-1, ect-2, egl-17, eor-1, eor-2, eps-8, lin-12, lin-17, lin-31, mab-5, mig-5, nhr-25, ref-2, sur-2
